Gene set: MP:0001333 absent optic nerve
Species: Mus musculus
Database: Enrichr library MGI Mammalian Phenotype 2017
Set type: genes associated with a phenotype

Genes (10):
Smoc1, Angptl4, Mitf, Atoh7, Gli3, Trp53, Vsx2, Rpl24, Bmp4, Six6
